# copper ion transport (GO:0006825)

Organism: Saccharomyces cerevisiae
Source: YeastEnrichr library GO Biological Process 2018
Set type: genes annotated to a Gene Ontology biological process

Genes (18):
FRE6, FRE1, CTR3, FRE2, SCO1, ATX1, FET4, FRE5, CCS1, FRE7, CTR1, COX17, FRE4, FRE3, SMF1, SCO2, PIC2, CTR2
